GO0034392 negative regulation of smooth muscle cell apoptotic process
Mus musculus, miEAA, miRWalk GO mature

microRNAs (3):
mmu-miR-15a-5p, mmu-miR-1a-3p, mmu-miR-362-5p
